PRRX1 (paired related homeobox 1)
Homo sapiens, ChEA3 tissue library, brain

Content: genes co-expressed with the factor in samples of this tissue

Co-expressed genes (300):
COL5A2, COL1A2, HMCN1, ADGRA2, EDNRA, COL14A1, EMILIN1, MEOX2, COL25A1, AGTR2, TNMD, NPR3, ALX4, DDR2, COL3A1, PCOLCE, PRSS56, COL26A1, ECEL1, FBN1, MME, COL5A1, COL12A1, SVEP1, CD248,
CDH11, FBLN2, VCAN, COL16A1, BARX1, TWIST1, LAMB1, FSTL1, PDGFRB, SMR3B, OLFML2B, MXRA5, RARG, ISLR, COL21A1, COL6A2, NYNRIN, FKBP10, XPNPEP2, TGFB3, RRBP1, COL23A1, COL1A1, DCN, TBC1D2B,
ADAM33, KCTD12, CXCL12, SULF2, TWIST2, FBN2, P4HB, COL11A1, IL11RA, COL8A2, COL6A3, COPZ2, ADAMTS2, NID2, INSRR, IGFBP4, TMEM100, SERTAD4, SPARC, LAMA4, SEC61A1, EFEMP2, LGALS1, TIMP2, DKK2,
KIRREL1, EHD2, SERPINH1, NID1, SEC24D, TBX2, GLT8D2, SNAI2, DAB2, DCHS1, LRP1, CSPG4, CALR, ADAMTSL1, HSPA12B, TBX18, RP11-495P10.9, MMP2, SSC5D, VEGFD, LOXL1, PAPPA, CLMP, MFAP4, CTSK,
MMP14, INHBA, ELK3, PLOD1, TLN1, PALLD, FBLN1, WIF1, PEAR1, WFIKKN2, ADAMTS10, LTBP3, TIMP3, EMP1, SVIL, EMP3, COL6A1, PXDN, FBN3, CALU, LAMB2, FLNB, LAMA2, LTBP4, NIBAN2,
KANK2, SLC22A3, CCDC80, CLIC4, S100A6, CALD1, CAPN2, HMX1, LTBP1, SHC1, UBE2H, BNC2, PPIB, CHPF2, ANXA2, LOXL2, MKX, ITGA5, GLIPR1, CREB3L1, CAVIN1, WWTR1, PRSS12, TNFAIP3, S100A11,
TRAM2, H6PD, ASPN, TPM4, SLC38A2, S1PR3, SCARF2, RHOC, IL1R1, HOXD11, GALNT10, PTK7, GANAB, PDIA3, BMP1, HDLBP, MEGF6, SIX2, TGFB1, MAB21L2, KIF26B, TCIRG1, CHRND, P4HA2, ANXA1,
C1QTNF8, PRRX2, MYOF, CACNA1G, WNT5A, MARVELD1, MRC2, TBX15, AHR, FAT4, P3H3, PLP2, VIM, HGF, ITGA11, MSN, REN, FN1, FAM114A1, P3H1, DCBLD2, LAMC1, ZNF469, ANKRD52, LASP1,
TIMP1, EPS8, TPM2, CD164, SLC4A2, VCL, STEAP3, MMP23A, KDELR3, SRPX, LOX, ADAMTS12, EHBP1L1, IGFBP6, VASN, GPX8, IQGAP1, CAV1, SEMA3F, HSP90B1, PARVA, FOXL1, PRKCSH, LAPTM4A, FOSL2,
PCDHGA3, ADAM19, P4HA3, TMCO4, CUL7, COL15A1, HOXA10, ITGB1, PLOD2, TGFBR2, INPPL1, NOTCH2, CD109, POSTN, PIEZO1, SLC39A7, CAVIN3, CARTPT, SMTN, S100A16, SOSTDC1, ADAMTS15, ARFGAP1, MVP, WDR1,
FIBIN, COL13A1, TNC, TTYH3, AMIGO2, CCL2, KERA, TGFB1I1, OLFML2A, PCSK9, ISY1-RAB43, ITGAV, LAMP1, TPD52L2, CYBRD1, RASSF3, RCN3, NT5E, FLNC, PTGER2, LHFPL2, GFPT2, DACT1, SH2B3, ADAMTS9,
TMEM26, TNN, COL4A2, TAGLN, LPP, SPOCD1, GNG12, AHNAK, IGF2R, ERGIC1, MAST2, KDELR2, ARHGAP18, SELENON, COL7A1, OLFML1, SYDE1, MATN2, FNDC1, FURIN, SLC12A4, ACTN1, SND1, PDLIM7, CNOT12
